Organism: Homo sapiens
Source: Enrichr library Rummagene signatures
Set type: gene sets mined from supplementary tables of open-access papers
Resource: https://rummagene.com/

Labelled up (767):
CLINT1, KAT6B, EMC8, FEN1, GBF1, RNF121, HDAC1, TRIM37, DLGAP3, NUCLEOLIN, DLG5, DIDO1, MED30, SECISBP2L, SRRM1, BHLHA15, NAT9, ARCN1, CTNNB1, SMG1, CAMK2N1, PDE4DIP, CHD9, RPS6KA3, RSPH3,
WBP1L, HSPA5, SP1, MLEC, PCDH1, EIF1, PPP1R12B, MPP7, KLF5, POU3F3, KANK4, DRC4, HOXB6, EP300, KLRB1, THRAP3, NCOR2, MRTFB, ARIH2, IQCE, MPHOSPH8, ANKRD17, CRK, IFT46, PRPS2,
PACSIN2, KLHL6, RPL30, RPL36A, IDH2, CYB5A, SRSF4, TRIM50, PIK3AP1, ZNF488, TRIM27, LATS2, ZNF217, APAF1, ASB8, GON7, SMC1A, ATE1, MT-CO1, HEATR6, CPA6, USP54, PLPPR3, HECTD1, TUT7,
NFE2L2, CALCOCO1, LAX1, LUZP1, LCP1, MAPK10, NDUFB10, FLVCR2, SMARCA5, OS9, NEB, HYLS1, CYB5B, HIPK3, H2AJ, PRPF3, LMO7, SCYL2, SKI, PHLPP1, TRIP11, AFF2, CTDSPL2, CHD8, SPEN,
BMP2K, AUTS2, BCORL1, CHAT, RPAP2, GLA, UBALD2, RPL5, RPS5, SMC3, NSD3, GZF1, BNIP3L, SLC16A1, HSPA8, NFKBIE, SRRM2, ZBTB18, NDRG2, PLCXD3, MON1B, THOC2, PABPC1, UBE2D3, MFF,
KLHL28, SPACDR, RAD9A, NFIX, BMP4, COX7C, GNAI2, ELF2, ALOX15, BTF3, SBNO1, FBXO24, PPP2R1A, ARHGAP32, DHX32, GRHL2, TRIM72, LDOC1, UBXN1, OTULIN, FOSL1, CABS1, RPL6, EPG5, ARSB,
MIOS, GRK3, TRIM8, ELAVL1, RABGAP1L, KMT5B, TTLL7, WDR44, IRF5, ZBTB7A, MPHOSPH9, TEX10, PJA2, ATP5F1A, FMO4, H1-0, GIPC2, ARMCX4, KIAA1614, METAP2, ANGPT1, MICAL3, H1-10, PLB1, SHANK2,
FAM81B, ZNF629, MEGF9, PPP4R3A, CCND3, MED19, TNP2, SETBP1, TRAM1, SETD1A, ENOPH1, GSE1, MATCAP2, NCOA4, NR1I2, SLC25A3, ZNF503, NCOA5, RPS17, BCCIP, MDC1, ALDH3A2, COX7A1, FYRD1, NFIC,
CSRNP1, RBBP6, ARID1A, CTBP2, BRD2, PCMTD1, YWHAQ, TADA2B, FKBP5, AFDN, ACBD6, TBC1D14, MSRB1, KANSL1L, CSE1L, NUCKS1, HSPD1, HNRNPA2B1, BTG1, NCOR1, MYO6, MRPL49, TBX2, XBP1, EDDM3A,
HOXD3, SLTM, AHR, CDH1, KIAA1328, DIPK1A, EMX2, ALPK2, SMAD5, RPLP0P6, AMOT, SLK, PDCD4, TBC1D10B, CCDC186, EDDM3B, MT-CYB, TMSB10, SCRT1, LIMD1, OLFM2, HMGCS1, LNX1, TNRC6A, COBLL1,
ARHGAP29, ACTR1A, PTMA, TLE3, PIK3R1, UBE2G1, MISP3, MANEAL, SF3B1, BICD2, ACTG1, ACOT8, NPC2, SSRP1, CACNA1A, FRYL, SUGP1, CHD1, GARIN4, NKTR, ZBTB38, RANBP1, SSR2, HYPK, WAPL,
TPT1, DENND2D, PRM2, BBX, TNRC18, SMIM14, SORD, LATS1, LMLN, SMG6, NRIP1, ARHGEF2, TJP1, CDK2AP2, RPL27, DEF6, SAMD4A, ATXN2L, TDRD9, RHOA, EDC3, RPS26, FSD1L, ZC3H12C, ZNF513,
CNPY3, DNAJB2, ZFYVE1, MBNL2, SIPA1L3, ACTL7A, PPP1R9A, LRATD2, AGFG1, ZC3H18, WDR83, APC, AP3M1, MFHAS1, ABR, SYVN1, DEF8, BCR, WIPF2, PPM1D, USF1, PTP4A1, FAM32A, LONP1, CFAP418,
RPL38, GPANK1, RANBP3, OTUD7B, NACAD, BRD3, BEX4, ZBTB20, MARK2, MINK1, ZC3H11A, SAFB2, CST11, SLC7A6OS, EXOC5, PRRC2B, PPP1R10, ARHGEF10L, SLC46A2, NOL3, AFF1, BCAS1, MAIP1, LNX2, DAAM2,
CREBRF, NUP50, ABCE1, ZNF618, TPT1P8, PRR14L, PHF3, SLC17A6, ANKHD1, TAB3, ARF4, SMARCE1, CLK4, S100A11, USF3, TRAFD1, PSME3, TOMM20, KIAA0513, MSH6, TOB2, MBTPS1, BCL9, NOL7, ATP6AP1,
LURAP1, STX17, CCDC85C, ARIH1, EIF2S2, SPART, YTHDF3, SPTBN1, PRM3, DNTTIP2, TRPM7, SS18, UBN1, NUFIP2, ATG16L2, PPP2R3A, ZHX1, METTL25B, ZSWIM7, SALL3, HIF1A, RPS26P11, ATP10B, RTL5, MT-CO2,
RPSA, PAPLN, ARL13B, SC5D, DDX3Y, DISC1, HOOK2, UBE3C, FTL, H3-5, ZNF740, FERMT1, ZFHX4, PNRC2, PLCB3, KBTBD7, ERBIN, TLCD1, EIF4G1, TOLLIP, KIAA1217, AMN1, NOLC1, RBBP7, BRD4,
MTHFD2L, FAM120C, C4BPA, RPSA2, EHF, ARMCX3, NFATC1, FLII, GOSR1, PIERCE1, SACK1F, MTMR3, MBD2, TMTC3, LIMA1, AGBL2, CD207, P4HB, LARP1B, NRDE2, ELF5, VPS37C, RPS4X, ZNF205, YWHAB,
DUSP16, TACC2, TRIM17, MICOS13, CEP350, DDX6, ABCG2, RPS11, SERP1, OGFR, ARRB1, SUCO, FAM161A, HMBOX1, RPL18, TPM1, DMXL2, ZFYVE16, ABCF1, ZPBP, PABPC3, NPEPPS, GHRHR, MAPK8IP3, ARHGEF11,
SHROOM3, FAM193A, DCAF6, RIBC1, ZNF32, PRRC2C, HDGF, PRKAG2, RPS3A, SOX9, ZSCAN12, PRKD3, GATA2, PABPN1, SPCS3, SFPQ, FAM161B, CFAP77, MTA2, IGFBP5, HNRNPA1L2, PPP2R5D, CEP68, TAOK1, CAVIN1,
B4GAT1, SHOC2, NCOA7, FLOT1, PRSS54, PLSCR5, TMEM260, PNMA1, ARHGAP5, RPL36AL, MAST4, MARK1, RPL10A, GAPDH, VEZF1, MARF1, ESCO1, ODC1, SETD2, TET2, RRAGD, JMJD1C, DDIT4, AP1G1, SH3BGRL,
GPATCH2L, AUH, MYO1B, SEC31A, ELOA, BRAF, TLE1, MYNN, EIF3A, MAPKAP1, PPP4R2, FBXW7, TRIM36, IWS1, HOXD8, ZBTB34, DICER1, PHF13, CEBPG, MAGI3, NFIA, TEX2, ADAMTS4, ARL4A, IPO7,
HSPA4L, PTBP3, RIF1, SPZ1, FMOD, TLE4, KCMF1, HMBS, RCOR1, CNST, SLC12A2, ELMO1, TENT5A, FAM20B, NUP62, H3-3A, PTPN21, SNX18, GCN1, EVI5, TAB2, GATA3, LYSMD3, PIK3CB, BCLAF1,
CDH11, AHNAK, TEX50, ZBTB11, ARHGAP35, BSDC1, ARFIP1, HIF1AN, RAC1, KMT2E, ITSN2, NHSL1, SLAIN2, GPR63, SF3A3, AGPS, PARG, VIRMA, SAT1, SF3B2, SIK3, OPTN, MRPL18, NUMA1, MYBBP1A,
DDI2, PTK6, RAI1, CCK, ZDHHC15, PAK3, RAD18, SHC1, CES3, TAF7, SIM1, HNRNPA3, SLC45A4, DACT3, MLLT11, STAT5B, USP9X, LRATD1, VCP, PLEKHG3, FAM177A1, HIRA, TMEM184C, HNRNPK, GDI2,
BZW1, CSDE1, BRAP, IRGQ, ZNF383, PANK3, IRF2BP2, RBM15B, RNF145, DDX3X, PDE4A, MRPS34, OAZ1, TRRAP, SLC25A28, NCOA2, H2AC20, SATB1, CD47, GNAS, RALGPS2, GOLPH3L, FOXO3, VTI1B, CDK12,
PUF60, USP40, PHIP, PSMA7, WAC, IQCH, SH3BP4, INTU, NEK4, PGAP6, H1-7, TPM3, GARIN2, GPRIN3, INCENP, CTNND1, PLEKHB2, MORF4L2, SYNRG, SAMD12, PAIP2, TBX3, RO60, RPLP0, REST,
AKAP12, ZC3H11B, MIA3, MZT1, CLIC3, EIF5B, HMG20B, BARX2, COL14A1, DBN1, FHIP1A, HMGB4, CEP85, RAD54L, CHD3, NFIB, HNRNPA1, ADD3, VPS52, SETD5, PNRC1, ARID5B, RBM46, USP6NL, NEURL1,
PPP1R3B, MAML2, EMG1, MYH9, YARS1, TTC4, ACBD3, RDH16, AR, NACC1, PJA1, CCDC136, YPEL5, LIPI, SCAF11, SNRNP35, MFN2, ZNF853, SLC35B2, BNIP5, KLHL24, CPEB2, PATJ, GOLGA5, DHCR7,
SRPK1, MOSPD1, MTUS1, FAM120A, RESF1, MTIF2, SHISA2, SHROOM2, SLC41A1, RNGTT, CDO1, TNPO1, HNRNPA1L3, NHSL3, COX11, ANKHD1-EIF4EBP3, SETD1B, SERBP1, WDR12, CDK13, UBB, GINM1, RALBP1, SCG2, EGFL6,
S100PBP, MYH14, EEF1B2, FKBP4, HECTD4, SON, RAB7A, EXOG, RNF19A, GSTCD, SNTB1, TLE5, FOXJ3, ZKSCAN1, CSPG5, DHX16, RELN

Gene list: PMC8335898-12864 2021 7904 MOESM12 ESM.xlsx-up Fts3 Vs Fs3-Unnamed 7
Study: PMC8335898
